# Yellow subcutaneous tissue covered by thin, scaly skin

Organism: Homo sapiens
Source: Human Phenotype Ontology gene annotations

Genes with this phenotype in their diseases (1):
- PHGDH (phosphoglycerate dehydrogenase): Neu-Laxova syndrome 1 (OMIM:256520)

Identifier: HP:0007525
Parent terms: is a Abnormality of subcutaneous fat tissue
